Organism: Homo sapiens
Source: miEAA, miRWalk GO mature

microRNAs (49):
hsa-miR-21-5p, hsa-miR-19b-3p, hsa-miR-29c-3p, hsa-miR-192-5p, hsa-miR-194-5p, hsa-miR-181b-5p, hsa-miR-335-5p, hsa-miR-215-5p, hsa-miR-331-3p, hsa-miR-1226-3p, hsa-miR-330-5p, hsa-miR-150-5p, hsa-miR-92a-3p, hsa-miR-32-5p, hsa-miR-186-5p, hsa-miR-181a-5p, hsa-miR-182-5p, hsa-miR-429, hsa-miR-615-3p, hsa-miR-125b-5p, hsa-let-7b-5p, hsa-miR-25-3p, hsa-miR-15a-5p, hsa-miR-181d-5p, hsa-miR-9-5p,
hsa-miR-124-3p, hsa-miR-30a-3p, hsa-miR-320a-3p, hsa-miR-107, hsa-miR-16-5p, hsa-miR-149-5p, hsa-miR-193b-3p, hsa-miR-19b-1-5p, hsa-miR-130b-5p, hsa-miR-375-3p, hsa-miR-484, hsa-miR-26b-5p, hsa-miR-140-5p, hsa-miR-130b-3p, hsa-miR-125a-5p, hsa-miR-23b-3p, hsa-miR-200b-3p, hsa-miR-183-5p, hsa-miR-30c-5p, hsa-miR-155-5p, hsa-miR-374a-5p, hsa-miR-128-3p, hsa-miR-1-3p, hsa-miR-200c-3p

microRNA set: GO0016746 transferase activity transferring acyl groups
